Organism: Homo sapiens
Source: Harmonizome dataset GeneRIF Biological Term Annotations
Set type: biological term
Association: gene-biological term associations from literature-supported statements describing functions of genes
Measurement: association by literature curation

Genes (32):
ABCB1 ATP1B1 CASK CD19 CD38 CDKN1A CREBBP CXXC1 EBF1 ELSPBP1 EP300 FLT3 FOXO1 FOXP1 GATA3 GFI1B HAND2 ID2 MIR223 MIR320A MYC NOTCH1 NR0B2 RAG1 RAG2
RANBP17 TCF12 TCF3 TCF4 TWIST1 XPO7 YAP1

Set: e2a
